Organism: Homo sapiens
Source: Enrichr library Rare Diseases AutoRIF ARCHS4 Predictions
Set type: genes associated with a disease
Resource: https://amp.pharm.mssm.edu/geneshot/

Genes (200):
APOC1, C1RL, UGT2B10, MAOB, HGD, BAAT, FTCD, VSIG4, CYP2D6, FCN2, CYP2C9, GYS2, C3, AFM, HP, UGT2B7, CTSB, CYP27A1, CEBPB, ABCB11, KNG1, SERPINA10, TMT1A, FGL1, ALDH2,
SERPINA4, HAO1, ANG, HPR, PRODH2, GC, F9, PLEKHM2, UGT2B4, C1S, CSF1R, CD163, C4B, MLXIPL, HPX, ORM2, ACSM2B, TF, FGB, OTC, C4BPA, ARAP1, CFHR3, F2, ADH1A,
ACSM5, LDHD, APCS, ITIH3, SLC38A3, CYP4F3, SEC16B, CFH, AMBP, ABCB4, MTND4P20, CPB2, APOC2, LPA, A1CF, C1QC, C8B, CFHR2, PC, F12, ABCG8, CFHR4, ACSL1, LAMP1, PLEKHO2,
H6PD, SLC22A7, FCGRT, ARHGEF11, MBL2, GJB1, MAN2B1, GAA, FGA, CFHR5, CTSD, HRG, GRINA, PLGLB2, SLCO1B1, TGOLN2, C6, SDS, DPYS, CYP8B1, MGAT1, ITIH1, TNS3, SIGLEC9, C8A,
CFB, SIRPA, SERPINA1, C4A, TMEM176B, SLC2A2, AOX1, TMEM127, ARHGEF10L, AKR1C4, ORM1, HNMT, ACSM2A, SLC25A47, TMPRSS6, AMDHD1, UGT1A4, SAA4, CYP2E1, RP4-608O15.3, SLC38A4, ASGR2, AGT, F11, NUCB1,
CD14, EMILIN2, TOM1, PSAP, CYP4A22, SLC22A1, TDO2, INHBC, ARG1, RXRA, CD68, TPCN1, GRN, ALDH4A1, RGN, CTSZ, ANGPTL3, CD302, F13B, C9, PON1, TMBIM1, LRG1, MAT1A, PLG,
NPL, PAH, FMO3, BHMT2, HPN, ACOT12, C5, SLCO2B1, HGFAC, C2, RASSF4, ADH6, AGXT, IL13RA1, ALB, GNS, MST1, APOC4-APOC2, UROC1, F7, APOA5, CYP2C8, ITIH4, ADH4, CXCL16,
HPD, SLC15A3, VTN, HSD17B6, SERPINC1, TAT, PROC, POR, A1BG, APOF, RP5-966M1.6, FURIN, PGLYRP2, GNMT, C3P1, MYO9B, HAO2, SLC66A2, TMEM176A, CYP4A11, EPHX1, FGG, SULT2A1, SERPINF2, APOH

Set: Superficial siderosis of the central nervous system
